multivesicular body, internal vesicle
Macaca mulatta, Gene Ontology annotations

A membrane-bounded vesicle wholly contained within a multivesicular body.

Identifier: GO:0097487
Parent terms: is a endosomal intralumenal vesicle; part of multivesicular body
Child terms with annotated genes: multivesicular body, internal vesicle lumen (1)
Aspect: cellular component
Evidence codes: IEA electronic annotation; ISS sequence or structural similarity

Genes annotated directly (2):
- APOE (apolipoprotein E): located in, IEA; ISS
- BLOC1S6 (biogenesis of lysosomal organelles complex 1 subunit 6): is active in, IEA

Genes annotated directly: located in, IEA (4):
CD63, LAPTM4B, LRRK2, PMEL

Further genes annotated to more specific terms (1):
EGFR
